Set: ast
Species: Homo sapiens
Database: Harmonizome dataset GeneRIF Biological Term Annotations
Set type: biological term
Association: gene-biological term associations from literature-supported statements describing functions of genes
Measurement: association by literature curation

Genes (15):
PNPLA3, BSG, CD4, GOT1, ADD1, LDHB, LDHD, IL6, CLCN7, LDHC, GPT, CXCR5, ALPL, GGT1, GGT2P
